# 19951989-SuppTable5

Organism: Homo sapiens
Source: Harmonizome dataset GeneSigDB Published Gene Signatures
Set type: PubMedID
Association: gene-PubMedID associations by PubMedID of publication reporting gene signature
Measurement: association by data aggregation

Genes (21):
- ASCC3 (activating signal cointegrator 1 complex subunit 3)
- BAIAP2 (BAR/IMD domain containing adaptor protein 2)
- BRD10 (bromodomain containing 10)
- C19orf12 (chromosome 19 open reading frame 12)
- CBL (Cbl proto-oncogene)
- GTPBP10 (GTP binding protein 10)
- MED16 (mediator complex subunit 16)
- OSGIN2 (oxidative stress induced growth inhibitor family member 2)
- PAPSS2 (3'-phosphoadenosine 5'-phosphosulfate synthase 2)
- PLPP1 (phospholipid phosphatase 1)
- PRDX2 (peroxiredoxin 2)
- RAP1A (RAP1A, member of RAS oncogene family)
- RBKS (ribokinase)
- REST (RE1 silencing transcription factor)
- ROGDI (rogdi atypical leucine zipper)
- RPL6 (ribosomal protein L6)
- SIRAL2 (SIR2 antiphage like 2)
- SLC11A1 (solute carrier family 11 member 1)
- SNUPN (snurportin 1)
- SPG21 (SPG21 abhydrolase domain containing, maspardin)
- TRIO (trio Rho guanine nucleotide exchange factor)

Study: PMID:19951989
Link: http://genesigdb.org/genesigdb/signaturedetail.jsp?signatureId=19951989-SuppTable5
